GABAergic neuron
Drosophila melanogaster, FlyBase phenotype annotations (phenotypic class, or the anatomical structure affected)

Any neuron (FBbt:00005106) that is capable of some gamma-aminobutyric acid secretion, neurotransmission (GO:0061534).

Identifier: FBbt:00007228
Synonyms: GABA-ergic neuron
Parent terms: is a neuron
Child terms with annotated genes: adult GABAergic neuron (16); larval GABAergic neuron (7)

Genes whose perturbation gives this phenotype (1):
- Fmr1 (Fragile X messenger ribonucleoprotein 1): Fmr1<Δ50M> (adult stage, somatic clone) PMID:24423648

Further genes annotated to more specific terms (21):
- Lim1 (LIM homeobox 1)
- lola (longitudinals lacking)
- CadN (Cadherin-N)
- bsh (brain-specific homeobox)
- mam (mastermind)
- ct (cut)
- Nlg4 (Neuroligin 4)
- erm (earmuff)
- para (paralytic)
- Nrx-1 (Neurexin 1)
- N (Notch)
- Sema1a (Semaphorin 1a)
- rho (rhomboid)
- S (Star)
- sim (single-minded)
- SLC5A11 (Sodium/solute co-transporter-like 5A11)
- Ten-a (Tenascin accessory)
- Toll-6 (Toll-6)
- acj6 (abnormal chemosensory jump 6)
- DIP-beta (Dpr-interacting protein beta)
- sli (slit)
